microRNA set: HOXB6
Species: Homo sapiens
Database: miEAA, miRTarBase mature

microRNAs (75):
- hsa-miR-6778-5p
- hsa-miR-6826-3p
- hsa-miR-6785-5p
- hsa-miR-126-5p
- hsa-miR-185-5p
- hsa-miR-4713-3p
- hsa-miR-6825-5p
- hsa-miR-4260
- hsa-miR-6749-3p
- hsa-miR-4314
- hsa-miR-6887-3p
- hsa-miR-6756-5p
- hsa-miR-149-3p
- hsa-miR-6732-5p
- hsa-miR-638
- hsa-miR-6803-3p
- hsa-miR-6883-5p
- hsa-miR-6134
- hsa-miR-4441
- hsa-miR-5572
- hsa-miR-608
- hsa-miR-136-3p
- hsa-miR-4688
- hsa-miR-6810-5p
- hsa-miR-4651
- hsa-miR-30c-1-3p
- hsa-miR-450a-2-3p
- hsa-miR-3179
- hsa-miR-4270
- hsa-miR-7110-5p
- hsa-miR-769-3p
- hsa-miR-6795-3p
- hsa-miR-6731-5p
- hsa-miR-3192-5p
- hsa-miR-450b-3p
- hsa-miR-2110
- hsa-miR-30c-2-3p
- hsa-miR-4747-5p
- hsa-miR-4728-5p
- hsa-miR-6788-5p
- hsa-miR-6857-5p
- hsa-miR-204-3p
- hsa-miR-4646-5p
- hsa-miR-6842-5p
- hsa-miR-505-5p
- hsa-miR-6804-3p
- hsa-miR-6743-5p
- hsa-miR-3614-3p
- hsa-miR-3175
- hsa-miR-3150a-3p
- hsa-miR-6754-5p
- hsa-miR-4772-5p
- hsa-miR-939-5p
- hsa-miR-3119
- hsa-miR-4469
- hsa-miR-4254
- hsa-miR-4644
- hsa-miR-211-3p
- hsa-miR-6763-5p
- hsa-miR-6765-3p
- hsa-miR-6878-5p
- hsa-miR-1233-5p
- hsa-miR-619-5p
- hsa-miR-1343-5p
- hsa-miR-4306
- hsa-miR-6766-5p
- hsa-miR-8085
- hsa-miR-5196-5p
- hsa-miR-6506-5p
- hsa-miR-7854-3p
- hsa-miR-4795-3p
- hsa-miR-3202
- hsa-miR-619-3p
- hsa-miR-5693
- hsa-miR-6752-5p
